Organism: Homo sapiens
Source: ChEA3 tissue library, endocrine glands
Content: genes co-expressed with the factor in samples of this tissue

Co-expressed genes (300):
ZNF136 PRAP1 RIOK2 ARFIP1 AMD1P3 ERC2 ZNF559-ZNF177 IL12RB2 GTF3C3 ZHX1-C8orf76 C10orf90 ZNF622 CTD-2528L19.4 RP11-507K12.1 NT5C3AP1 GKAP1 GOLGA8K AMPH STX19 PMF1-BGLAP TRIM9 ASIP TMEM151A TAC1 GS1-124K5.2
DNAJA2 FUBP1 MPHOSPH10 RP11-466F5.3 MAGOH AIMP1 CES1P1 THRAP3P1 CTD-2583A14.10 RP11-169K16.8 KANSL2 MTF2 ZNF852 FIP1L1 CANX SPMIP6 SLC5A11 WDR38 RPL26P37 EIF1 STYK1 CTD-2027I19.2 TNNT3 RP3-369A17.6 TNNT1
RNGTT LARP4P TAS2R14 CTD-2026G22.1 MYL2 MMP27 ZNF962P CCDC136 RP5-874C20.8 MIER1 GON4L MTMR14 LEP USP37 SLN DBX2 UPF2 SH2D4B RPS8P3 SCFD1 SDCBP HS3ST6 CYP3A7-CYP3A51P ZNF143 CFAP61
RP11-296A16.1 ALG1L1P TRDN PIN4P1 RPL31P49 APOBEC3H C9orf43 ANKDD1B ATG4A SBK3 RP11-40H20.5 YBX3 ZSCAN20 BRPF1 PCBP3 TNNI2 C1orf87 RP3-406A7.3 ZNF823 CTC-260E6.2 ZNF14 THPO PRIMPOL ANKRD17 TRAF3IP2
TSKS GLRA4 CBFB ZNF567 NAA50 LYG1 AMPD1 OPN4 ASB14 YWHAZP5 DHRS7C LARP7 ZNF410 ZFP91-CNTF AC066615.1 TOR1AIP1 FLNC GNGT1 TTLL10 INMT-MINDY4 ZNF430 XPNPEP2 NCAPH2 RP11-793H13.10 ACTN2
ZNF407 SEL1L2 ZNF700 TNNI1 LDHAL6CP ZBTB11 TUT4 ALDH3A1 ZNF420 UQCRBP1 AL137860.1 PCGF1 RGS7 CCDC47 SPAG17 ASGR2 MAGOHB CRHR2 PROC CSDE1 SPATA9 AC002310.11 NUP160 MTM1 PRPF39
WRN AKAP9 AC016142.1 AC104981.1 AL133335.1 FUBP3 RPS15AP10 RP11-460G11.2 DTX2P1 RP3-467N11.2 LRRFIP2 ZSCAN21 ZNF385B AC002985.3 ZNF644 DPY19L2P3 RPS10P16 ANGPTL8 AURKC RPL32P28 TBL2 RP11-170M17.2 TULP2 OSTCP8 GPHN
SLC71A1 COL24A1 USP28 AC009517.2 ZNF572 TSEN2 RBL1 LIX1 CHD8 NPAT SLC2A8 ARPC4-TTLL3 CATSPER3 EYA3 MRPL32 TUT7 TMEM59 SRPK2 TRIM63 PPP2R2A ECT2L MAP3K13 RIF1 RBAK NOP10
CUTC TTC27 DRC10 SMTNL1 HSPA4 MASTL TECTA CCDC18 RP11-384B12.2 IL18RAP ODAM ARHGAP5 P2RX5 TMEM38B RNF138 CTD-2090I13.3 AC055733.1 BAZ1A THOC2 HNRNPDL TSLIG2 RASL10A AGBL4 THOC1 RP11-449H3.3
PRSS53 CCNE1 GREB1L GNL3L ATG7 ART5 SNX6P1 PCSK1 RP11-578F21.6 TSLIG1 SCFD2 UNC45B LOC102724594 THRAP3 CSPP1 EGF RAP1A AC021876.4 TBX15 SLC17A7 DHDDS RP11-545E8.1 CTD-2022H16.3 POTEC RP11-2H8.4
MYF6 THSD7B TYW1B ZC3H14 PCDH18 AOX2P JAKMIP1 GPRASP3 TRA2A SENP1 AC008074.1 TAS2R19 AC008565.1 RP11-299L17.1 ARHGAP42 SLC25A17 RP11-157F20.1 ARID2 MTND2P2 NAP1L1P3 ANKHD1 YRDC KCNQ4 RPL7P12 SEC14L1P1
MACO1 PPP1R36 CEP152 BAG4 MNAT1 CEP295 RPL7AP58 AC024560.3 LCORL RP11-259F16.3 ECD NAP1L4P3 HECTD2 NT5C3A DDX24 RP11-296O14.1 ZNF45 SLC35G5 CCDC112 ZNF229 RMC1 USP25 ZNF484 VIP CFHR3

Transcription factor: ZNF221 (zinc finger protein 221)
